HP_IMPULSIVITY
Homo sapiens, MSigDB 2026.2.Hs, Human Phenotype Ontology

Impulsivity. Acting on the spur of the moment or on a momentary basis without consideration of outcomes; having difficulty establishing or following plans; experiencing a sense of urgency and engaging in behavior that is uninhibited, cannot be inhibited, and is uncontrolled. The possibility of repression is inconceivable. []

Exact source: HP:0100710

Members (160):
PARS2 SZT2 SPEN GAS1 C19orf12 NONO KCNC2 CDK19 SLC2A1 HEPHL1 BCORL1 CLTC AFF2 EIF4A2 FUZ UBTF PCDH19 SLC13A5 SIX3 PPP2R5C VPS35 KCNH5 GRIN2D FOXG1 PLA2G6
DPYSL5 MAGEL2 DNM1 KNL1 COQ5 STIL DNAJC6 UFSP2 PINK1 GRIN2A FGF12 CELF2 GABRG2 CRIPTO SHH FZR1 DISP1 SCN3A MICAL1 DNAJC13 UBA5 MAOA GABRA1 TSC1 DEPDC5
EEF1A2 KANSL1 TMEM240 SCN9A MDGA2 NECAP1 SLC1A3 EIF4G1 RAI1 VPS16 ARPC4 HTRA2 CNKSR2 IL1RAPL1 ATP1A2 GRIK2 PHIP ATP1A3 NAA20 SCN1A TSC2 WDR62 AP3B2 NTRK1 MT-TL2
RELN UCHL1 CACNA1B LGI1 TRAK1 AHDC1 ATP6V1A LRRC7 HCN1 FBXW11 FGF8 GON4L IFNG PTCH1 AARS1 PACS2 PPP3CA SCN1B AQP4 TGIF1 PANK2 MAPT GABRB2 SGSM3 CEP152
GLI2 HIVEP2 FOXH1 GNB2 SPTBN1 GABBR2 SUGCT SRCAP DALRD3 H4C5 LRRK2 NFIB SCN2A SLC1A2 GBA1 GABRA2 UBR5 CYFIP2 RHOBTB2 SYNJ1 DHDDS GIGYF2 FBXO28 GCSH SNCA
NODAL CACNA2D1 KCNA2 DNMT1 MYT1L CREBBP NTRK2 EP300 GLDC KCNB1 SCN8A YWHAG VPS13C USP7 GABRA5 TTI1 ZIC2 NUS1 GABRB3 PRKN PTCHD1 RAB32 PODXL CDH2 SLC38A3
KDM6B ADAT3 SYNGAP1 CACNA1A ACTL6B DLL1 PARK7 CDON VANGL1 POLA1
